PMC2896697-425939.f1.xls-UP-hsa-miR-1285
Homo sapiens, Enrichr library Rummagene signatures

Study: PMC2896697
Set type: gene sets mined from supplementary tables of open-access papers
Resource: https://rummagene.com/

Labelled up (214):
ABR, ADAM19, ADCY1, ADM2, AFF3, AHI1, AKAP13, ANAPC16, APC2, APOL6, APPBP2, AQP2, ARHGAP26, ARMC5, ARNT2, ASB6, ASPNAT, ASTN1, ATP8A2, BBS5, BMP8A, BMP8B, BRPF3, BTRC, CACNA1I,
CAMK2A, CASP9, CBFA2T2, CD300LG, CDCP1, CDH23, CENPH, CEP44, CFAP263, CHRDL2, CLCC1, CREB5, CYCS, CYP8B1, DAB2IP, DIDO1, DNAJB12, DPYSL5, DUSP19, EEF2K, EFR3B, EHD2, EIF4G1, EME2, EVC,
EXOSC6, FAM120C, FAM124A, FGD3, FMOD, FOXN3, FOXP4, FUT1, GFAP, GJC1, GNB1L, GNL3L, GPR26, GRIP2, GUCD1, H6PD, HDAC2, HEMK1, HMGB3, IBA57, IL12RB1, IL16, INTS2, IPCEF1, IQSEC3,
ITPKB, JCAD, KCTD2, KDM8, KIAA1671, KIAA1755, KLK10, LARP1, LRRC27, LSS, LYNX1, LYNX1-SLURP2, MACF1, MAPK8IP3, MARVELD1, MDGA1, MDM4, MDN1, MECP2, MGLL, MICAL3, MLC1, MPIG6B, MRPS17, MS4A10,
MTCL2, NECTIN1, NF2, NFAM1, NPLOC4, NT5DC3, NUMB, ODF2, OTULIN, PACRGL, PAPLN, PCNT, PDK1, PDLIM2, PDXK, PGPEP1, PHACTR4, PIP5K1C, PKD1, PLAC8, PLCXD1, PLEKHA6, PLEKHH2, PLK3, PML,
POFUT1, PPARA, PPP1R16B, PRKCA, PRND, PROSER3, PRR14L, PSD3, PTGIS, RAB11FIP3, RAB11FIP4, RABEPK, RBM19, RETREG3, RHBDL3, RIC3, RIMS3, RIMS4, RINL, RMI1, RNF125, RNF216, RNF4, RPL28, RRP8,
RTL6, SACK1G, SARM1, SC5D, SDC3, SETD4, SHISAL1, SIKE1, SLC17A5, SLC36A2, SLC46A1, SLC7A5, SMIM12, SMURF1, SNTB2, SNX22, SPN, SRRM4, SSH2, SSTR5, STARD9, STAT2, STK4, SYNGR1, SYNGR3,
SYT13, SYT8, SZRD1, TAL1, TAS1R3, TBC1D20, TEAD3, TENM4, THSD4, TNNI1, TP53, TUB, UAP1L1, UBA1, UBA52, UBOX5, ULK1, VKORC1L1, VPS13B, VWA5B1, XYLT1, YEATS2, ZFP3, ZMIZ2, ZNF117,
ZNF322, ZNF490, ZNF557, ZNF558, ZNF595, ZNF609, ZNF708, ZNF716, ZNF718, ZNF726, ZNF728, ZNF732, ZNF764, ZNF90
